retinitis pigmentosa pathway
Homo sapiens, Rat Genome Database Pathway Ontology annotations

Retinitis pigmentosa (RP) is a common form of photoreceptor degeneration with a varied pattern of inheritance that includes autosomal dominant and recessive and X-linked forms. Mutations in components of the visual phototransduction and visual cycle (retinoid) metabolic pathways have been associated with RP manifestations. Other genes and potential miRNAs also play a role. A fraction of RP patients also have Usher syndrome which in addition to vision loss, also involves hearing loss.

Identifier: PW:0001497
Synonyms: pericentral pigmentary retinopathy pathway
Parent terms: is a sensory system disease pathway
Evidence codes: TAS traceable author statement

Genes annotated directly (31):
- ABCA4 (ATP binding cassette subfamily A member 4): TAS PMID:23701314
- BEST1 (bestrophin 1): TAS PMID:23701314
- CDH23 (cadherin related 23): TAS PMID:20212494
- CLRN1 (clarin 1): TAS PMID:23701314
- CNGA1 (cyclic nucleotide gated channel subunit alpha 1): TAS PMID:23701314
- CNGB1 (cyclic nucleotide gated channel subunit beta 1): TAS PMID:23701314
- CRX (cone-rod homeobox): TAS PMID:23701314
- EYS (EGF-like photoreceptor maintenance factor): TAS PMID:23701314
- GUCA1B (guanylate cyclase activator 1B): TAS PMID:23701314
- LRAT (lecithin retinol acyltransferase): TAS PMID:23701314
- MYO7A (myosin VIIA): TAS PMID:20212494
- NR2E3 (nuclear receptor subfamily 2 group E member 3): TAS PMID:23701314
- PCDH15 (protocadherin related 15): TAS PMID:20212494
- PDE6A (phosphodiesterase 6A): TAS PMID:23701314
- PDE6B (phosphodiesterase 6B): TAS PMID:23701314
- PDE6G (phosphodiesterase 6G): TAS PMID:23701314
- PRPF31 (pre-mRNA processing factor 31): TAS PMID:23701314
- PRPF8 (pre-mRNA processing factor 8): TAS PMID:23701314
- PRPH2 (peripherin 2): TAS PMID:23701314
- RBP3 (retinol binding protein 3): TAS PMID:23701314
- RDH12 (retinol dehydrogenase 12): TAS PMID:23701314
- RHO (rhodopsin): TAS PMID:23701314
- RLBP1 (retinaldehyde binding protein 1): TAS PMID:23701314
- RP1 (RP1 axonemal microtubule associated): TAS PMID:23701314
- RPE65 (retinoid isomerohydrolase RPE65): TAS PMID:23701314
- RPGR (retinitis pigmentosa GTPase regulator): TAS PMID:23701314
- SAG (S-antigen visual arrestin): TAS PMID:23701314
- TULP1 (TUB like protein 1): TAS PMID:23701314
- USH1C (USH1 protein network component harmonin): TAS PMID:20212494
- USH1G (USH1 protein network component sans): TAS PMID:20212494
- USH2A (usherin): TAS PMID:23701314
